Organism: Saccharomyces cerevisiae S288C
Source: Alliance of Genome Resources disease annotations
Evidence codes: IEA electronic annotation

Associated genes (2):
- PDR16 (phosphatidylinositol transporter): implicated via orthology, IEA based on RLBP1 (Hsa)
- PDR17 (phosphatidylinositol transporter): implicated via orthology, IEA based on RLBP1 (Hsa)

Disease: Newfoundland cone-rod dystrophy
A cone-rod dystrophy that has material basis in homozygous or compound heterozygous mutation in the RLBP1 gene on chromosome 15q26.
Identifier: DOID:0111015
Synonyms: NFRCD
Parent terms: is a cone-rod dystrophy; is a retinitis pigmentosa
